Organism: Rattus norvegicus
Source: Gene Ontology annotations
Aspect: biological process
Evidence codes: IBA biological aspect of ancestor; IEA electronic annotation; ISO sequence orthology

Genes annotated directly (3):
- Hoxd11 (homeobox D11): acts upstream of or within, ISO | involved in, IBA; IEA
- Hoxa11 (homeobox A11): acts upstream of or within, ISO | involved in, IBA; IEA
- Hoxc11 (homeobox C11): acts upstream of or within, ISO | involved in, IBA; IEA

Genes annotated directly: acts upstream of or within, ISO (4):
Bmp4, Bmp7, Hyal1, Shox2

Genes annotated directly: involved in, ISO (4):
Col2a1, Nog, Osr1, Osr2

Further genes annotated to more specific terms (1):
- Ctnnb1 (catenin beta 1)

GO term: embryonic skeletal joint morphogenesis
The process in which the anatomical structures of skeletal joints are generated and organized during the embryonic phase. A skeletal joint is the connecting structure between the bones of the skeleton.
Identifier: GO:0060272
Parent terms: is a embryonic skeletal system morphogenesis; part of embryonic skeletal joint development
Child terms with annotated genes: embryonic skeletal limb joint morphogenesis (3)
